Organism: Sus scrofa
Source: Gene Ontology annotations
Aspect: biological process
Evidence codes: IEA electronic annotation

Genes annotated directly (3):
- USP8 (ubiquitin specific peptidase 8): involved in, IEA
- APP (amyloid beta precursor protein): involved in, IEA
- PSEN1 (presenilin 1): involved in, IEA

GO term: positive regulation of amyloid fibril formation
Any process that activates or increases the frequency, rate or extent of amyloid fibril formation.
Identifier: GO:1905908
Synonyms: up regulation of amyloid fibril formation; up-regulation of amyloid fibril formation; upregulation of amyloid fibril formation
Parent terms: is a positive regulation of protein metabolic process; is a positive regulation of supramolecular fiber organization; is a regulation of amyloid fibril formation
Regulates: positively regulates amyloid fibril formation
